Gene set: Regulation of Defense Response to Bacterium (GO:1900424)
Species: Homo sapiens
Database: Enrichr library GO Biological Process 2026
Set type: genes annotated to a Gene Ontology biological process
Resource: http://www.geneontology.org/

Genes (10):
- NLRP10 (NLR family pyrin domain containing 10)
- PIM1 (Pim-1 proto-oncogene, serine/threonine kinase)
- FOXP1 (forkhead box P1)
- EMILIN1 (elastin microfibril interfacer 1)
- CYBA (cytochrome b-245 alpha chain)
- GRN (granulin precursor)
- SIGLEC16 (sialic acid binding Ig like lectin 16 (gene/pseudogene))
- EMILIN2 (elastin microfibril interfacer 2)
- DUOX1 (dual oxidase 1)
- MAPKBP1 (mitogen-activated protein kinase binding protein 1)
